viral genome
Homo sapiens, Harmonizome dataset COMPARTMENTS Text-mining Protein Localization Evidence Scores

The whole of the genetic information of a virus, contained as either DNA or RNA. (Gene Ontology, GO_0019015)

Set type: cellular component
Association: protein-cellular component associations from automated text-mining of biomedical literature
Measurement: association by text-mining

Genes (396):
CD4, CCR5, APOBEC3G, ERVW-1, HBZ, PIM2, MYC, MMP11, PIM1, PIM3, TAT, IL2, CENPV, ERV3-1, ACOT1, TMC6, CLEC10A, CD34, TMEM154, MYB, SRC, BRD4, CD7, CRLF1, GFI1,
HOXB8, IFNA1, ABL1, APOBEC3H, MIR363, CD5, PSIP1, APOBEC3F, APOBEC3B, CDA, ERVFRD-1, APOBEC3C, INTS1, BST2, SERPINH1, CCNT1, HLA-A, RNASEL, IL3, PDGFB, NFIB, FRAT1, NFIA, DAXX, CARTPT,
NFIC, NFIX, TNF, CSF1R, RAF1, AHI1, GLB1, IL2RA, DUT, KRAS, BRD3, CNTN2, EVI5, HLA-C, NSG2, SPI1, HDAC9, ADA, FES, TRIM28, XPR1, SAMHD1, HNRNPM, ISG20, SRSF1,
HOXD9, PTPN2, APOBEC3D, MNX1, CAMKV, DHFR, ZNF17, FBXW4, IL16, CDK9, TNPO3, ACTG1, TP53, CMTR2, DBT, IL9R, BTK, SP100, FOXG1, ZRSR2P1, SMIM7, LTV1, ZKSCAN8, NPTN, FGF4,
BRD2, HOXA9, CCL3, IFNB1, TRIM5, SOX4, FOXP3, DNMT3A, FPR1, CD79A, ISG15, PPIA, CREB1, PSMD7, SETDB1, WNT10B, ATPAF1, KNTC1, TIA1, PBX1, ACTB, EVI2A, CSF2, MCM8, IDH1,
FOS, IGHM, RIGI, IL7, IFNL3, UNCX, CD38, REV3L, PGK1, ZSCAN16, TOX4, MIR93, HLA-B, IGLV6-57, JDP2, CDYL2, CD19, DEFB127, EPOR, LCK, VBP1, DNMT3B, ATM, HOXA6, BCL11A,
EPO, FLT3, HOXB4, CCL3L1, IL4, SPTA1, CCL22, HDAC1, HRAS, DEFB106B, CD69, LGSN, BEAN1, DDN, NPM3, IL2RG, SYTL3, TACSTD2, ACP1, MGMT, HLA-E, NCAM1, NOTCH1, TAF8, DICER1,
NF1, GIN1, PML, NR3C1, RSPO1, AKTIP, IRF3, IL22RA2, BACH2, TLX1, ANOS1, ZFP91, TMEM11, MOV10, PIDD1, PRKN, SP6, NADK, IFITM3, SP1, THY1, YY1, KITLG, TOP1, PDLIM7,
FCSK, SMARCB1, GBA1, SLC1A4, CXCR4, ZNF165, IFI16, EIF3E, PAK5, IDH2, CR1, NOG, TRIB2, PTPRC, TMEM132D, MRE11, CREBBP, FAM120B, HSF4, CD244, PDE6D, PIP, OR2AG1, RUNX3, PRF1,
FGF1, GBP3, TNFRSF8, APOBEC3A, ALPG, MX1, ALPL, FGF3, ALPP, TLL2, KLF4, ZNF91, H2AC20, H2AC18, H2AC19, SPTB, ATRX, TLR9, ZKSCAN7, ETS1, HECW1, ATL2, MEX3D, CNTN3, NTSR1,
NXT1, HNRNPA1, PDE1B, H3-7, REL, DHDH, DDX19B, H3-3A, H3-3B, B2M, RSPO2, RASGRP1, CCND2, RNASEH2A, NRAS, TRAC, NOTCH4, OAS1, CD28, IDUA, TTK, THRA, KLF3, SH2D1A, IRF8,
UNG, FOXL1, SEMG1, B3GAT1, GZMB, NSMF, TXNDC5, CD27, TMEM131, NUP98, CDK8, JUND, NAP1L2, USF1, IL26, XPO1, IL6, RAG1, TSPO, SLC1A5, USF2, SMARCA2, TLR7, CD68, IRF1,
CASS4, ADAR, UBE2D1, PLVAP, STAT1, MECP2, TK1, CACNA2D4, USP11, FGR, CUL5, CDYL, ZNF521, GP6, MECOM, MAGEA3, KAT2B, DPM2, CTLA4, SNRNP27, GPX8, HBG2, CA3, RAD50, FASLG,
ITGAL, PDE8A, MIR145, DNMT1, JUN, SLC44A2, DR1, IGF2BP1, HBB, MCF2, BCL11B, SPATA21, GCOM1, GDF3, PRDM14, ICOS, TNFAIP8, CXCL12, MYCL, AKAP7, TIAM1, RBPJ, NFKB2, DHX9, TFCP2,
FLT1, LARGE1, CXCL10, PDPN, RASGRP2, NCR2, KCNH6, CAND2, NUPR1, SCNN1G, SIX3, UBC, RPS27A, UBB, CWC15, SSB, SH2D3C, HPRT1, PPP1CA, HSP90AA1, HSPA4, GAPDH, PLAU, CCR3, WNT10A,
EEF1A1P6, PCGF2, CDKN2B, MEIS1, PXT1, NT5C, DPPA4, BMI1, SLC15A3, TMEM38A, REV1, DEFA1B, GTF2I, GRSF1, ZHX2, ALB, TBP, HTN3, UBE2J1, DEFA1, CPZ
